Organism: Homo sapiens
Source: Gene Ontology annotations
Aspect: biological process
Evidence codes: IMP mutant phenotype

Genes annotated directly (1):
- SLC39A8 (solute carrier family 39 member 8): involved in, IMP PMID:29453449

GO term: mitochondrial manganese ion transmembrane transport
The process in which a manganese ion is transported across a mitochondrial membrane, into or out of the mitochondrion.
Identifier: GO:1990540
Parent terms: is a manganese ion transmembrane transport
